Disease: congenital toxoplasmosis
Species: Mus musculus
Database: Alliance of Genome Resources disease annotations
Description: A toxoplasmosis that involves a reactivated infection of the mother transmitted to the fetus during pregnancy. Spontaneous abortion and stillbirth may occur.
Identifier: DOID:13336
Synonyms: Congenital Toxoplasma gondii Infection; Congenital Toxoplasma Infection; congenital toxoplasma infections; congenital toxoplasmoses; Fetal Toxoplasmoses; Fetal Toxoplasmosis
Parent terms: is a physical disorder; is a Central Nervous System Protozoal Infections; is a Infant, Newborn, Diseases; is a toxoplasmosis
Evidence codes: IEA electronic annotation

Associated genes (1):
- H2-Aa (histocompatibility 2, class II antigen A, alpha): implicated via orthology, IEA based on HLA-DQA1 (Hsa)
